Organism: Homo sapiens
Source: TransmiR v3, ChIP-seq

Level 1: binding at a predicted promoter (4):
- hsa-mir-12136
- hsa-mir-4485
- hsa-mir-4793
- hsa-mir-7-3

Transcription factor: ZNF251 (zinc finger protein 251)
